Organism: Mus musculus
Source: Mouse Genome Informatics, Mammalian Phenotype annotations of single-gene genotypes

Genes whose perturbation gives this phenotype (4):
- Kcnj6 (potassium inwardly-rectifying channel, subfamily J, member 6): Kcnj6<wv>/Kcnj6<wv>
- Sun1 (Sad1 and UNC84 domain containing 1): Sun1<tm1.1Ktj>/Sun1<tm1.1Ktj> PMID:26035387
- Tmem161b (transmembrane protein 161B): Tmem161b<em3Jgg>/Tmem161b<em3Jgg> PMID:36669109
- Wwox (WW domain-containing oxidoreductase): Wwox<em1Mald>/Wwox<em1Mald> PMID:36828035

Phenotype: absent cerebellum fissure
absence of the deep furrows which divide the lobules of the cerebellum, including the postcentral, primary and secondary furrows
Identifier: MP:0009268
Synonyms: absent cerebellar fissure
Parent terms: is a abnormal cerebellum fissure morphology
